Organism: Homo sapiens
Source: Harmonizome dataset GO Biological Process Annotations 2015 (part 1 of 2)
Set type: biological process

Genes (4387):
PDK1 TLR3 SEMA3A OR8G5 CTHRC1 OR6F1 RAP2B KLRG1 RAB8A PPP5C FZD6 TENM1 L1CAM OR2A5 NCK1 HSPB1 TSSK1B OR4A16 OR56A3 CBLC ACVR2B FLNB PTPN11 OR6T1 AREG
IRAK2 OR4C16 SCG2 CASQ2 TRADD ARHGAP22 SIPA1 SGPL1 AVPR1A RANBP2 DEDD2 COPS2 PDAP1 ADM PER3 PPM1L RNF175 ARL5A ITGB5 VIPR2 YWHAQ ACTL6A SDC1 TRIM63 NEUROD4
GSN PPP2R5A OR10J1 GPR17 GRIA1 DOCK5 TAB3 NHERF4 TBXT PSMC1 RGS1 CCL21 WNK2 KPNA5 ZNF622 CHEK2 WNT2 IL2RA OR2V1 BLNK TOPORS VAPA RHOBTB2 GDF9 AKAP11
PF4V1 E2F5 DUSP22 PI4KA SKP1 CTNNA1 OR5B3 RAB14 PLA2G1B LEPR IPO8 KAT2B TAS1R1 SOX8 RPE65 HGS RPS6KL1 MAP4K3 ASB6 EBI3 OR6N1 PASK TRIM33 ADIPOR2 DAP3
PLEKHM3 ATP2C1 CXCL6 AXL VIPR1 OR6C70 IFNA4 RASSF1 CDC42EP5 PLAUR SELE LALBA RPS6KA1 KLHL6 RYK OR13H1 DCC JMJD6 CYCS RAPH1 HSP90B1 NR2C1 TRAIP PAG1 LMNA
IFNE TRIM68 CXCR3 COL15A1 DVL1 S1PR2 SIRPG KRT17 ADGRD1 IGFBP5 TNFRSF10A DNAJA3 GPR6 MID1 FERMT3 BMP2 SERP1 ASB7 LCK TEAD1 GATA3 GABRG2 DAGLA PLEK RAB26
MC5R OR2G3 SOX11 LRRN2 ARHGEF7 MAPK8IP2 OR13C8 MMS19 TNKS BRAF SDCBP OR4K13 TEC AKAP10 OR4N2 CALCA NDN TNFRSF10B TMBIM6 RNF4 PDPK1 DLX5 ZAP70 ADGRL2 GPR21
DISP3 CABIN1 PATJ ARL6IP5 GNB3 CEBPA ATP6V1D OR10X1 PDK2 OR4C11 BRSK2 PRKACB ZDHHC13 RAB4B SH3BP2 OR56B4 CRADD NPTN MYO18A TP53BP2 RITA1 OR2H2 TXK OR5T3 CANT1
OGFR STK25 ROCK1 BOK PTH2R TENM3 GNG2 TLE3 SLC12A2 NCF4 MAVS ITPR1 PIK3C3 IL17RE CAMK2D RET PIK3R4 ADGRE1 FGD4 ERAS NEURL2 OR6C65 CD86 RAB27B LAT2
CD28 SHANK3 PPM1F PIAS4 ASZ1 GABRA6 BAG6 GRIK3 RAB35 GNG7 PDE9A KCNH2 MICB FOXH1 KLRC1 FPR2 PRKCSH KALRN ARPC3 MTOR NEDD8 BRD7 ATP6V1G3 HSPA5 RAB3A
CLCF1 RBP3 STAT5B NOG IFNA7 PSMD9 SEMA4D PTK2B SIM1 CD3D AMER1 SCGB1A1 PPP2R1A UNC5D SDC2 PTEN FGF11 USP8 BRS3 TRABD2B NYAP2 OR52N5 DELE1 CFC1 CERKL
KLRC2 GHSR MCF2 LIF OR52N2 SSTR4 MAML1 TGFBR3 PCP2 NUP37 OR2AT4 APH1A HLA-G PRKAB1 FCGR2B NFAT5 MYO6 METAP2 APBB1IP CTDSP2 GEM NOS1 ARHGDIB RND3 ALCAM
RAB6B GNAI2 KCNH3 AZU1 CNGA1 ANGPTL1 GABRB2 RRP8 P2RY8 OR6B1 EFNB3 OR7C2 ITGA2 OR6K3 RNF138 SPIN1 CAMK1 NFKBIL1 CEP57 TNFRSF10C CD8A IFT25 OR7A5 CSF3 MX2
HSPG2 STAMBP NFAM1 PPM1A NSMAF CCNA2 PTGER2 RXFP4 GPR183 OR4D6 UBE3A OR10S1 GSTM2 RABL2A STAP1 ARL8A SLC9A6 ATP1A2 OR2T6 KCNIP2 HLA-DRA GNA14 STAT4 IL10RA IL20RA
RASGRP3 CSF3R OR6C6 AGAP3 TRIO FGF23 HIC1 MELK OR1J4 OR4A15 DEPDC7 CCDC88A ATP6V1G2 DOCK2 PDE5A GRM2 OR51A7 ACKR1 CCL7 OR2W1 PCSK1N NGF TAS2R60 KIAA0586 TGFB1
AVPR1B ITPR2 OR4X2 CCN2 ILK RERGL BCR SPSB1 PDGFRL LIMD1 LILRA1 TSHB TMEM102 ECEL1 GRB10 PLAU UNC5B FRS2 CREB1 PRKCH FIBP PTPRF NR0B2 RICTOR FADD
DPYSL2 FNIP1 CAB39L CAB39 PPP1R15A PIK3C2B NKX2-5 STAC3 ASB18 CORO1A BMPR1B ATRX SYNGAP1 RASGRF1 OR13D1 DRD5 OR1S1 RGL3 EFNB2 HTR4 RBFOX2 SIRPB1 RXRA CD19 PAX8
PLCG1 RHOJ GLRA2 PLXNA2 INHBB PMCH NRG2 LGALS9 RO60 GNAT2 OR6C76 TBX1 CACNA1I MAPK13 KREMEN2 LOC102725035 SYDE2 OR6Q1 AGTR2 CCKAR OR6C3 CSNK1A1L MLXIPL OR7A10 CD33
FNIP2 OR5M11 PPP1R9B HLA-DQB1 ADGRB1 PECAM1 IL21 PLCD3 NAMPT CNGB1 CTR9 KLRB1 NKX2-2 IL10RB GLRB ADRB3 NSDHL NUMBL ACKR5 RBM4 GPR180 LACRT NR5A2 MYO1E CYFIP2
PTPRU MAP2K6 NR1D1 NCKAP1 OR5K3 CYTL1 ZNRF3 MAPKAP1 LIMK1 TMEM101 RALGAPB RASSF3 PDGFRA OR13C4 PDK3 MYH2 PLXNA4 OR10H4 FHIT OR2T35 KAT5 TRAF3 SCN2A OR10H5 IKBKG
SORCS1 STAC2 HTR3D OR8B4 ABR PILRB RPS6KC1 PARP1 HACD3 OR2D2 OR8H1 OR2M4 GDF5 SIVA1 PSMD3 CXCL12 TRIAP1 GDI1 ERBIN GPR88 OR52N4 NODAL EIF4A1 ARL4A PAX6
CLIC1 NYAP1 SPOCK2 RASAL1 GABRA3 RASGEF1C CCR9 STRADA CLEC7A TNF SLK SEMA4C OR52E8 RAB5C OR2F2 ADRA2A OR9A2 ABI2 FLT1 DOCK10 WIPI1 ABCA4 SNAI1 CHRM5 CREBBP
SH3KBP1 NKD2 TNFAIP3 OR10R2 SMAD2 OR52N1 HCAR3 BMP6 OR1E2 ENAH UCN BMP15 UNC13A ECT2 GKAP1 CRHR2 OR7D4 OR11A1 MBTPS1 ARPC1A OR2L2 GNG3 SUB1 PROP1 TSPAN12
DERL1 CAMK2B GUCY1A1 PSD NMT2 BCL2A1 RDH10 IFNA21 SSTR1 ARHGEF9 PSME3 CAPN5 SFN OR10J5 OR5M9 ASB5 HLA-DOB RAB9B IRS4 ADRA1B GRIN2A PPARG TEAD2 ADGRB2 IL2RG
SMURF2 FOXO3 GPR37L1 PIK3C2A CD14 ADCY4 ADCY3 MAP3K4 ITGA6 DKK1 GABRQ TRAT1 PTPRR CILK1 EIF4G1 OR51A2 CTSH AKR1C4 PIK3R2 CSNK1G2 ARAP1 EDN3 GUCA1B GPR174 MEN1
FZD2 WNT16 YWHAE PPP1CA SP1 TCTN3 CSPG4 LEP NUP133 CHUK DDAH1 HMOX1 MADCAM1 LATS2 DOK1 CD8B SS18 FCER1G APPL2 RASD2 TNIP3 NRG4 KLRD1 CYLD ACKR3
WNT11 DNMBP SOCS3 GLP2R RXRG EPHA5 AHI1 ING4 RAB32 GPR37 DEPDC5 RASSF10 CHRNA4 ARHGAP12 LZTS2 HNF4A MESP2 P2RX7 CREM SIGMAR1 OR1Q1 CITED1 LPAR1 NRGN OR51L1
INHA SMPD1 GPR141 P2RY13 OR2L13 SKI MAPK1 OR2AE1 FOXM1 ZFP36 JAGN1 PPP4R1 ITGB1 ITGA2B DACT1 CACNA1A MESP1 GPR26 ENTPD2 KRT8 OR8K5 DPF2 PKN3 FGF14 GRIK2
TNFRSF11A PARD3 EIF4G3 OMP ADGRF4 STAT2 NOX1 NFKB1 ASIP SMPD2 OR4D2 PPP1R12A COL1A2 ARHGAP4 ASCL1 OR11L1 PAK1 PPP3CA IFNA17 RCAN2 ASB13 AKAP9 SORCS3 TJP2 CELSR2
SULF2 VSIR MAPKAPK5 DEPDC1B CD34 RGS5 ACKR2 SAG OR5T2 XPA GALP TXNIP WNT5B ARL15 OR6P1 ADGRG5 HIP1 OR51E1 PSMD2 IL36RN SH2B2 OR2AG2 RASL11B TULP3 KHDRBS1
IL13 SPRY1 OR6C4 ITGB7 GNAO1 CNKSR1 ITGA9 ARPC5 RNF34 RDH5 IRF5 CHRD CALR GPC2 OXT RPS6KA3 DKK2 PPBP TIAM1 RUNDC3A TLR8 APCDD1 GIGYF2 S100A11 PTK2
TNIP2 ATP2A2 DIABLO MAP2K1 INPP5D UBE2K LTK PLVAP CA2 ELK3 RAPGEF5 TSPYL2 SMAD6 ATF6 GRAP2 TCTN2 VCP RAB2A CCR6 OR51G1 MTDH OR2T10 FSHB OR4F17 ADORA2A
RASSF6 OR10Q1 PTPRC CD44 YOD1 CHRM2 FSTL1 PLD1 PLCB1 PTF1A G0S2 OR5A1 DUSP10 IFT56 GHRL PGAM5 MSH6 PLPP1 IL1B CBL PLCG2 NCOA3 GABRB3 ID1 IL36R
LPL SKAP2 RAPGEF6 PEX11B DAXX SHH PLN TIE1 LCP1 CCKBR IFNGR1 SDC3 GRIK1 CPEB4 MCTP1 SRGAP2 OR2T11 ADGRA2 ARL3 DAPK1 UNC5CL STK17B OR5P2 MLNR OR2C3
PSMB11 SH3GL2 PNLIP SSR1 SELENOK RGS11 WNT1 KCNA1 TAS2R1 LAMA1 LGR6 ITGB1BP2 CAV2 OR2M2 GRM4 PSMD7 OR52A1 DEPDC1 AIP PTGER4 ARL8B HDAC4 PSMF1 CHN2 SOS2
TLE1 CX3CL1 NR3C1 CIITA SYDE1 EDA OR5D13 NDST1 WWC1 OR5H14 CARM1 IRAG1 MEF2A DDAH2 AVP ITPKB VASP SRGAP3 PLXNB1 DVL2 HLA-F IL38 CCL15 CNR1 RPS27L
TNFSF10 ARHGAP32 CXCL5 ACVR1B AP2A1 RIPK1 ITGA4 PRKD1 OR52K2 OR10T2 DKK4 NOTCH4 CRABP1 GNB1L ZDHHC17 KNDC1 NKAP OR5C1 NR4A3 GABRD MCU OR51A4 MYBBP1A FGF1 DCTN1
ARHGAP35 CCL8 PDYN TJP1 CCL17 PITPNC1 TPRA1 OR5K1 AATF TWSG1 CNOT7 WASF2 BCL2L1 CSF1R CLIC2 NKX3-1 NMS OSM OR51B5 OR2L3 NR2F1 IGFBP1 RAB41 CCNY GPR75
ADORA2B PAK2 SCGB2A1 MPP2 EFNA1 TFG CREBL2 OR5K2 CCL2 TGFBR1 RELB CTSL IFT74 OR6K6 CRHR1 OR5F1 CUL2 CDK8 OR14I1 NUP155 ARFGAP1 PPP2R5B RND2 SMAD5 TDP2
NR1I3 EIF4A3 CYSLTR2 EIF4A2 TYRO3 FGF12 NR2E3 STK11 HTRA2 VIM RREB1 SNIP1 PDGFC GALR3 SSTR5 TNFRSF18 ECM1 MX1 F2 KMT2C CSNK2B DERL2 OR2T5 TBK1 CARMIL2
IFNAR1 HLA-DRB1 ITGAX TNK2 MOB1A HLA-E ARAF VIL1 PDE6G AKAP4 POLB PRPF19 TAC4 EPAS1 TNFRSF19 CXCR1 BDKRB1 DAPK2 CTNND1 CER1 GP1BB IER3 CACNB4 XBP1 CLTA
DYRK2 PREB PSME4 ADRA1A HMGXB4 THY1 ITGA8 MAP3K1 OR11H4 VDR OR5AS1 CCK TSPAN32 DTX2 E2F4 OR51T1 ATP6V0B DOK2 IRF2 OR11H1 TIRAP PAQR8 TNFRSF12A RAB37 CAMK4
ABCA1 ARHGDIG DAPP1 RORA RIN2 OR2J3 NOD1 PDCD6 ZNF8 GNGT1 CLEC2D OR8U9 NDRG1 PDE4A NPBWR1 CSNK2A1 TAS2R9 FZD4 ASAH2 INHBC MYOC TGFB2 VRK1 SOCS7 MAST1
FAM13B SOCS6 NRG1 SOCS4 RAB8B ADAM8 P2RX3 OR2T3 TRIB3 IFNA5 LRP2 AMOT PRLHR RAB42 WDPCP CORT DLK1 PSMD1 IL27RA STRA6 PMAIP1 OR10Z1 WASL PDE10A BMAL2
LY6E FCGR3A PITX2 NUP153 UNC13C ACOT11 OR5AP2 DRD4 SFRP5 OR4K15 AKT3 GRIN2B GABRG1 GPR61 AIF1 SHC1 NUP205 CR2 HRH2 TRIM13 PSMD4 GREM1 LYN RTKN CAPN3
GNAI3 CLTCL1 EVC2 CRHBP DGKI BNIP3 SLC25A33 NRP1 ROS1 OR4P4 CLOCK PRKCZ FIS1 MTA1 GPR171 PLRG1 CCRL2 FGD2 GNG4 HTR2C AKR1B10 MAPK11 OR4C46 GHRHR PNOC
DOK5 TMEM9B OR4C12 OR4K5 RABL3 RASGEF1A IL36A OR52E4 RHOBTB1 WNK4 ISG20 THRB PLCL1 LEFTY2 PRLH HTT FCGR1A TLN1 FKBP8 AMOTL2 GRPR LATS1 GPR155 SEMA4A ARF5
CLNK PCLO PPP2CA GABRR2 PLP2 OR8B8 DOCK3 CSNK1G1 OR2Z1 GPR84 PCSK6 TRIL SRMS GNL1 CD2 OR5B21 AHRR NMB ACTN4 HHEX FBXW7 EBP TRIM55 SIPA1L1 FGF17
KRT18 ADGRF2P CHRNG CXCL13 LRRK2 GNG5 SOX9 S100A6 ARL5C CDK7 LTB ATP6V1H RAB9A RAF1 PLCXD3 CCND1 GPR15 EIF4G2 TIPARP HPCAL1 PLXNB3 TAOK1 CD74 KCNH5 CC2D1A
CDC42 OR9G4 PGRMC2 PGLYRP3 MED16 GRIN2D ROPN1B RPS6KA6 IL20RB OR1D5 FOXA2 KLF10 CHRNA1 MLST8 SEL1L GSK3B KCNK10 EP300 TNFRSF11B THAP12 PDE6C TP73 ADD1 OR1M1 WDR19
KPNA2 KIDINS220 PROKR2 TSSK2 BMP3 PRDM4 RXRB IFI27 TRIM23 GDF15 POM121 WNT4 NECTIN2 SHC2 PELI3 IL12RB2 TLR9 OR6B3 ANK2 DUSP1 PHLPP2 GBP1 APC LPAR3 PDX1
PPP2R5C PSMC6 AKT1 STMN1 KPNA3 HACE1 RHOBTB3 TAS2R43 RASGEF1B ARL13B ARIH1 REM2 THPO EPOR BID SMURF1 WSB1 RAB24 FGF8 THEMIS2 PGR SERPINE1 NUDT4 TUT4 CACNA1D
RSPO1 RAB13 CCN6 TNFSF4 DNAJA1 EDA2R MAPK15 OR51B6 PIN1 ARNT MEFV CD244 NCK2 HRC IFNLR1 EPCAM PPP3CC MAP3K19 TLR7 PLCH2 UCN3 NUP160 STC2 TNFSF11 BAG1
GOSR2 ADAR CD3E GALR1 LILRB4 WLS TRIM25 OPRM1 DHCR24 IRF9 OR10A4 OR4A47 EPS8L2 MLN NOTCH2 PLPP4 OR5L1 IFIT2 COL3A1 CHL1 NKX6-1 PENK PPY RAE1 CRABP2
IP6K2 TRAF2 SCARB1 TAOK3 VN1R2 TNK1 P2RY12 CD69 OR4Q3 ITSN1 MCL1 DUSP3 CNTN1 PRKG1 KPNA1 CD40 ATF3 GPR20 AGTR1 OR5M3 TNFRSF21 ZP2 CCL23 RNF7 WWP1
DISC1 MDM2 LGMN LYVE1 PPP2R2A RAC2 FASLG GPR32 NEDD4L BAG3 ZC3H15 APOL3 CD47 GUCA1A RTF1 PLEK2 RBP2 CD83 GPER1 PRKDC FLNA SOS1 LRP5 TAS2R46 PTCHD1
NUP43 FZD3 UBE2N TGFB1I1 OR5B2 CUL3 RHOH OR2T34 OGT USP34 MDM4 MVP PALM3 STXBP4 ZFAND5 ATP6V0C CYBA CALCR RIPPLY1 GSTO1 GDI2 LPAR6 ASB15 IFNB1 CHRM3
OR1C1 AGTRAP BCL2L10 GATA4 PTPN1 NCOA4 TNFRSF1B CD226 RB1CC1 CASP8AP2 RNF121 RRAD SOD2 MOV10 OR5H6 ARHGAP26 ARHGEF16 EDNRA MIER1 CAMK2A FEZ2 SRPK1 GPRC6A CREB3L3 RASL10B
IFT122 RHO ATRNL1 NEUROD1 EPHA2 CHP1 OR5L2 IL1RAP OR1J2 PKN2 RAB15 IL17RB RDH12 AKT2 NPR3 HERPUD1 RTKN2 PTCH1 UNC119 RIPK3 OR5I1 OR6V1 FOXC1 PPP1CC RASSF8
BAX OR10A6 RABL6 AIFM1 HJV PFKFB1 GREM2 KCNH6 NR4A2 OR8J1 TACR3 GRIN3A IRAK1BP1 MRGPRD WNK1 DLC1 DNAJC10 PPARA NFATC1 CCL24 APOA2 MPIG6B TCIRG1 UNC5A HBEGF
OR9G1 DUSP4 MAPK10 FGFR2 GPC1 PSMA2 RAB6A EDN2 LRP12 PPP3R1 DOCK4 HINT1 HHIP TAC3 CD300C OR1A2 PTGER1 MED13 DNAJB9 OR8B3 CMKLR2 MKNK1 IFNW1 POMC PDCD10
ARHGEF2 KISS1R WDR12 ATM AGRP ARL4C CGA PTGES3 TGFA OR52I2 OR14A16 CCNE1 TAAR8 TRHDE PRR5L RHOB IL19 WIPF3 TRPV1 BCAR3 KCNIP3 CCND3 PML OXGR1 CARHSP1
NCF1 SLC22A17 CCN5 CDC73 EFNA4 MAP3K12 ANGPT1 CYP26B1 PSME2 OR5M8 IKBKB UBE4B SOCS5 TSSK3 GNAT3 CALML5 PSEN2 QRFPR KDM6A ETV2 CXCL10 PSMD12 ATP6V0A4 ROR1 STK17A
RAB11A TLR5 PAK5 PLA2G4C GRK6 ARHGEF18 OR2A25 GRIK4 CYFIP1 CCL25 PIK3R6 NLGN1 IL31RA IFIT3 PTCH2 ADCY2 PSMB9 CERT1 DUSP28 PGLYRP1 DMTN RALGPS2 IRS1 LRP5L YIF1A
ADGRA3 HEY2 CAV1 OSTN DNM2 JADE2 TSHR RASA2 APOA1 RAB5A GNA12 OR8U1 LTA OR10H1 VN1R4 CCR5 TAS2R39 GAL OR5H15 OR52J3 NEURL1 IL1R2 JUNB CASP10 SEMA3F
SUFU RASL12 PDGFB F2RL1 MAPK3 NEK4 HIPK1 CTH ATP6V0D2 ASNS NEK11 PDE4C AGO3 LPAR5 PDIA5 OR51D1 VLDLR WNT6 OR13F1 SETX IRAK4 SULF1 SMARCC1 ANK3 DRD1
JUP MAPK7 FAS SMAD3 PKIG DKK3 ARL13A IFI16 CLEC5A CUL4A REG3G OR13C9 HTR6 GPR139 CAMKK2 CAP2 GPR160 PLCL2 ADAMTS1 ATP6AP1 SIK2 KIF27 TMEM145 CCL11 DDR1
STRADB MAPKAPK2 ERO1A PRKCD IRF6 IRS2 TMEM109 PLXNA3 LY96 VSNL1 RGS7 SFRP4 SIRT2 RASA4 WNT9B OR7D2 AKAP17A FGF6 ESR2 ARL5B MARK2 EIF2S1 GUCY2F FRS3 CXCL1
ARHGAP31 TP53 LITAF ZBTB33 RALA MPL CD2AP CASQ1 GPR68 FGF10 TNFRSF14 PSMA8 NDP OR2A2 PPP2R2B AZI2 EIF4EBP2 IFNG MAPRE2 CHRNA6 RAB17 MOB1B TRPC3 EIF4EBP1 SPOCK1
OR2G2 OR6C1 APLNR PKD2 TNFRSF25 ARID1A CD36 PRKACA IL18R1 RIMS2 BATF TNFRSF4 GDF1 S100A1 NUP93 GPRC5A OR2W3 IL36B HLA-DRB3 KIR3DS1 PGLYRP2 IFITM2 CASR GABBR2 PYCARD
DUSP6 PARK7 RBPJL CNGA2 KLHDC3 ADGRL1 OR14J1 PGAP2 RFTN1 CNTLN PSTPIP1 EIF4E OR2AP1 RGL1 TBXA2R CNTN6 NCR2 RAB28 NR4A1 TNFSF18 PTPRD OR1L8 ASB14 VEGFA OR10C1
PICK1 ITGA3 TCF7L1 TRIM62 STAM2 NUP88 ARHGAP29 HDAC5 PKN1 TNRC6C EFS NFATC2 PIP5K1A TAS2R40 OR4L1 CDC42EP4 CNIH2 PIK3CD SERGEF UNC5C UBE2E1 DTHD1 ZNF675 KLF9 HLA-DQB2
KCNH1 CELSR3 GPR78 CNTNAP1 ARHGAP11A E2F3 TAS1R2 RAP2A CSF2RB DEFB1 ARHGAP24 ARL10 CCM2 KL RGS7BP RAMP3 A2M CTLA4 RDH8 GABRA2 NRIP1 GPC3 ITPR3 FPR3 OR6M1
RARB CCR4 OR11H2 FCGR1BP MAP3K8 IL37 TAS2R30 MIB1 EPO IL15 ARHGAP23 OR10G4 LRRD1 GH2 KRAS UBC RHBDD3 NLRP3 S100A9 TEAD3 MAD2L2 RDH11 S100A14 OR51B2 INPP5B
CCL22 NMUR1 NFATC4 RGS12 OR10AD1 GNG12 FKBP1A OR5H2 CD300A ACTR2 GPR135 ROCK2 SFRP1 EGLN2 MTNR1B EPS8L1 CXXC1 DIRAS3 BTN3A1 PADI2 LTBP4 RARA HCRTR1 ADGRF5 RELA
NXPH2 INPP4A INSR IQGAP2 CARTPT FGB CASP14 NPBWR2 YWHAH WNT5A IGSF6 MEF2C OXER1 SH2B1 OR1K1 RNF111 HLA-DPB1 IFNL2 ERN1 GABRG3 IRF8 IFT57 OR9Q1 NCF2 RAPGEF4
VRK3 OR3A2 CD7 SH2D2A RSPO3 RIC8A RHEB HRH3 B2M AP2B1 CD72 DRG2 FYN PHB1 OR8H2 DGKH IFNA8 PDIA6 TMEM100 AP2S1 LTB4R ATF4 PRKG2 RHBDL1 PSMC3
OR10G8 AMHR2 GFRA2 GRN SENP1 PLPP3 OXSR1 HDAC7 PRKAA2 NEDD9 TAAR5 PRKCI OR13A1 RAMP2 EIF2A NUP58 MED12 TTC21B ZP3 CTNND2 ITGA7 TMEM88 MAPK8 TBL1X IPO7
AGK STRAP PLCXD2 CASP9 OR4B1 NGFR STAT5A IL6 MAFA GPR119 C3AR1 MAML3 RAB7B RXFP3 RAB40B GPR4 LRP4 BAD OR2B6 MYH11 HUNK MYO9A MLH1 AMFR CDC42EP1
RLBP1 PSMC5 SKIC8 GSC DST HBP1 GCGR IL18RAP PGF UBE2D3 IGF1 SMAD1 CTNNAL1 CRIM1 PTPRA FSHR BMPR2 GPR150 CALCOCO1 NFKBIB PIK3CG LGALS3BP IFNA10 NLRC4 C5AR2
CDC42EP3 GPR19 HES1 PPP4C FER P2RY2 FZD8 ACSL1 CTNNBIP1 PERP INHBE GLP1R CNIH3 CD59 GRIA3 SGPP1 E2F2 MAEL VIP RPS6KB1 AXIN2 CD80 PDE4B STYK1 OR56B1
HTR1E ARL2BP MICAL1 EPHB6 MAP3K11 SORBS1 FGR PRKAR2B OR4D9 TULP4 CXCR5 MAPK4 PTH1R ERCC6 SEMA7A DMBT1 CTNNB1 SLC35B2 OTULIN ADGRF1 ARF3 GPR12 TADA3 INVS PDE3A
OR56A1 DCDC1 INTS6 ARNT2 ADCY5 TAC1 ARF6 GMFB MAPK6 ITGA11 AKAP5 OR5D16 PANX1 TRIB1 DSG4 CRYAB VN1R1 SEH1L EIF4E2 NFE2L2 ITGB3BP APP GNAL NF1 APOC3
OR52A5 RHOG ANK1 PROK2 NRG3 RAB27A OR10J3 HYOU1 DEPDC4 UACA PLCZ1 IL2RB DTX4 WNT10B HSP90AA1 OR52D1 SOCS2 ADGRG7 MED1 GPRC5C LGR5 SRGN WASF1 OR2T2 OR52H1
PIM1 CLEC4A OR4K17 KIR2DL4 ARL2 RAB30 GIGYF1 RASGRP2 SDCBP2 DNAJB11 IL2 BMX EXT2 PRKCA IQUB PIGR GDF7 GPR35 BBS2 NPAS4 VOPP1 GRHL3 PPP1R1B RBCK1 TAS2R3
ADGRE3 RGR CABP5 BMP8B HRH1 ELP1 NPC1 LBP GPR151 UBE2D2 FNTA TICAM1 RND1 TNFRSF17 OR52M1 RAPGEF1 NPFF NCOR1 NKD1 BCO1 NCOA6 SAV1 MAP4K1 NUP214 KCNH7
RBP4 CORO1C CDON B9D1 ZYX HYCC1 RPS27A DDIT3 MRGPRX3 PSMA1 TUB UCN2 MSX2 FGF9 CHRNA5 TAS1R3 SHISA5 GPR152 OR56A5 DMD OR4F6 SH2D3A CD5 APAF1 TAGAP
PSMB10 APBB1 PLXNB2 KLB WNT7A ARHGAP33 IL33 APOB HERC5 NUMB XIAP RAB39B OR10V1 TAMALIN CTSK ROR2 GRK7 ARHGEF28 RNASEL MAGI2 DRD3 PSMD14 HES5 TMIGD2 IFITM1

Set: signal transduction
The cellular process in which a signal is conveyed to trigger a change in the activity or state of a cell. Signal transduction begins with reception of a signal (e.g. a ligand binding to a receptor or receptor activation by a stimulus such as light), or for signal transduction in the absence of ligand, signal-withdrawal or the activity of a constitutively active receptor. Signal transduction ends with regulation of a downstream cellular process, e.g. regulation of transcription or regulation of a metabolic process. Signal transduction covers signaling from receptors located on the surface of the cell and signaling via molecules located within the cell. For signaling between cells, signal transduction is restricted to events at and within the receiving cell. (Gene Ontology, GO_0007165)
Link: http://amigo.geneontology.org/amigo/term/GO:0007165
